NDUFAB1
Homo sapiens, miEAA, NPInter mature

microRNAs (6):
hsa-miR-1182 hsa-miR-1251-5p hsa-miR-193a-3p hsa-miR-330-3p hsa-miR-545-3p hsa-miR-615-3p
